Regulator: RFX2 (regulatory factor X2)
Species: Homo sapiens
Database: RegNetwork

Targets (7):
FGF1, IL5RA, MDFI, RFX1, RFX2, RFX4, RFX6
